Organism: Homo sapiens
Source: Enrichr library GO Biological Process 2026
Set type: genes annotated to a Gene Ontology biological process
Resource: http://www.geneontology.org/

Genes (59):
SNW1, IFNG, SYNDIG1, SERPINF1, RGS14, LRRTM4, SLITRK3, RTN4RL2, SOX11, SLITRK4, GPER1, LRRTM3, GPRASP3, KHDC3L, BDNF, EPHB2, NLGN2, CLSTN3, LRP2, LRRC4B, NUMB, TRIM32, LRRTM1, CLSTN1, AMIGO1,
OPRM1, LRRC15, SLITRK6, ZNF335, EPHB3, NUMBL, SLITRK1, CUX2, NRXN1, RASSF10, GRID2, WNT7A, NAP1L1, EPHB1, LRRC24, IL1RAP, IL1RAPL1, RTN4RL1, MME, DLG5, AMIGO2, TGM2, CX3CR1, SLITRK5, LIG4,
SPEN, NLGN1, NLGN3, PTPRD, AMIGO3, GHRL, SRPX2, CLSTN2, SLITRK2

Gene set: Positive Regulation of Nervous System Development (GO:0051962)
